Organism: Mus musculus (genes given as human orthologs)
Source: Harmonizome dataset Allen Brain Atlas Adult Mouse Brain Tissue Gene Expression Profiles
Set type: tissue
Association: gene-tissue associations by differential expression of gene across tissues
Measurement: gene expression by in situ hybridization

High expression (970):
CCR10, FANCI, C17orf75, FZD7, ZNF205, USP18, PARP4, RNFT1, IDH2, CFAP95, POSTN, EPHA3, SAXO4, ID4, CNMD, FGFBP1, MNX1, NSUN7, LZTS1, ADGRD1, SMURF2, ODF1, PPT1, SMIM5, INSRR,
ASCL1, TMEM212, AK7, MET, RAVER1, CIB1, TSPAN4, TPRKB, UTS2, IGDCC3, MAK, MORC1, C5, GSTK1, ARHGEF40, PUS10, XKR9, CYTH2, TTC21A, GALNT2, GSTM2, CARF, NUDT2, CTPS1, PIDD1,
SPATA18, FAM53C, KLHL38, HEY1, NMRAL1, MVB12B, MLF1, BAHCC1, OPALIN, CD38, PRKG2, P2RX1, ZNF595, LRRC36, TRAF3IP2, PGAP1, SLC2A1, RAPGEF3, EEIG1, CUZD1, RIPOR2, TEKT1, FAM185A, GRK5, CFAP44,
HTR2B, THBS2, RERG, KIF9, RIBC2, SREBF1, FAM216B, MAN1A1, ARVCF, CLEC18B, ING2, NAAA, NTF3, CSNK1G1, KCNMB1, CACNG5, FBXL13, TREM2, PNP, PALMD, NRP2, C1orf115, GRTP1, EOMES, LPAR1,
CLIC4, GPX2, TSNAXIP1, CRB1, FLCN, WWC1, ZDHHC7, DDX50, KIAA0753, MAP3K19, CENPN, GLB1L2, NECAB2, AMD1, EFS, SNAPC3, UFL1, EZR, NAB1, COQ4, ARL4D, DEF8, HDX, C20orf96, PTPN2,
TGFB2, CHD1, GP9, SNX24, MON1B, HUS1B, ECI1, PLCE1, MZF1, TTLL8, SERPINI2, FOXJ1, CHRNA9, NECAB1, DNAH2, ITGB2, JAM3, MUSK, GRIN2D, SNX10, DENND6A, KCTD12, EFCAB6, CCDC146, HUNK,
ADGRE5, TMEM67, TRPC4, VSIR, OOEP, CXCR4, FUT7, SEMA5A, GLP1R, EPB41L4A, GALNT16, KCTD6, TMEM131L, ALDH4A1, AKAP7, OOSP2, RASAL2, PDE3A, NEURL2, RNF145, EFNA4, FGFRL1, MYO9A, ACACB, DNAAF3,
DPP7, LSM10, XPR1, PTPN6, NLRC5, BFSP2, KMT5B, FAM151B, DLG3, CFAP100, TEX10, PTPN13, AGBL2, SLC28A3, FAM20A, MAPK15, DOCK7, UQCC6, SPEF1, SOX2, VWDE, LCA5, GPKOW, LUC7L2, CDH11,
TSPAN33, CA9, TAP2, EPHX2, C3, SPAG7, UGT8, CYC1, GPR153, TM4SF20, CACNA2D2, MYCBPAP, LPAR6, ATXN1, NFKBIL1, CFAP91, ADH1C, CMTM7, CRHR2, NLGN1, AGGF1, CEP128, ASCC3, XPO1, LRRC18,
SCARF1, PABPN1, ENTPD5, GJA1, FRMPD4, SYT7, OR52H1, UHRF2, SLC1A5, ANKRD29, CFAP65, CD9, TRARG1, STAG2, FAM193A, DPP3, P2RY1, SMARCA4, RNF215, NOM1, CCDC78, FSCN3, CFAP20, RHPN1, KCNK7,
PLD5, TRIM33, GPX5, LPO, GNG5, SSH1, F5, SERINC5, GLB1L3, PDLIM7, AGL, DALRD3, CFAP141, SMYD1, ANO1, LSAMP, EML3, RELCH, F13A1, CPSF6, P4HB, KRTDAP, FAM149A, SAR1A, AASS,
FBXO5, CHUK, PALM2AKAP2, GANAB, PMVK, VIT, LIMD1, VAV2, CCDC80, CLIC3, DNAH7, HYAL4, ADAM12, SLC17A6, TMED7, GRPEL2, GK, EBF3, SLC10A2, TCEAL6, RGS11, EPGN, GP6, APOF, ARID3B,
CAPSL, PGLS, MYD88, SULT2B1, OTOP1, CD177, FOXJ2, NKAIN4, SULF2, DOK2, UBXN10, CCDC177, DTX3, CES4A, CDHR4, CACNA1S, SYNJ2BP, MRTFA, RASSF9, CFAP43, TINAG, DNAI4, EBF2, CFAP69, FNDC3B,
CFAP206, GABRA2, TMEM33, CACNA1G, DYNLT5, ATOSB, SCARB2, GPR176, FANK1, SHISA6, OR4E2, HSD17B12, MGMT, CSF1, DYNLRB2, SRD5A2, CRYL1, MAGEL2, RAPH1, FXYD1, GYPC, CA14, RALGDS, TMPRSS6, ZNRF4,
VCAM1, CRAMP1, HDAC9, OLIG1, CUL4B, APOLD1, COL9A1, NME8, MROH7, CHST2, GLI2, ENO4, GDF5, CPT1A, DRC1, PNMA5, DRC11, TEX9, CCL17, SDC3, PTPDC1, LIAT1, GYS2, SNAI3, GNA14,
MCUB, B2M, AVPR1A, CHST10, SYT6, ARRDC3, RAB31, WDHD1, ECHDC1, TSGA13, CLIC6, CPSF4, ECRG4, RHAG, SPAG16, RAD9B, MR1, NXPH1, MIA, TTC12, GSX1, KLHDC7A, SH3BP4, ERICH6B, MNMIP1,
CSRP1, SYT10, CACNA2D4, MOV10, MYO5B, HNRNPR, TG, CDH5, PLTP, SS18, JPH2, NWD2, SLC16A13, USP19, POLE4, ACAA2, NAGPA, FADS2, ZNF521, ANKRD39, GABRG3, SPATA7, KRIT1, DCTN1, IFNE,
CLEC4A, ARPC5, CFAP126, SPTLC2, TYMP, DRC9, DAPK1, NYAP1, IL15RA, HACL1, VPREB3, DYNLT4, CREB1, FERMT2, VPS4B, ADAMTS20, IP6K2, ZNF644, TRIM56, VIM, ODAD1, CDK2AP2, DDR1, CLEC7A, SNX33,
ATG9B, CERS4, TSKU, ANKFN1, CASP2, PRLR, SLC7A5, SYNPO2L, DNAH12, GNAI3, RALYL, LATS2, LRRC46, DENND1B, SSPN, HES1, RFXANK, TRAPPC14, SAXO2, PBXIP1, MTHFR, SRPK2, IBSP, CDC42BPG, COL1A2,
PALM3, ANO2, CLK1, WDR91, RDH10, ADHFE1, FNDC11, CNTRL, AP5B1, CAB39L, ANKRD17, CDH17, DNAH14, LEP, SPAG8, CSRNP3, OR51I1, TBK1, FZD4, SOX9, PRDX6, DYNC2LI1, TRIM42, PTP4A3, HSPG2,
TASOR, COL9A3, ERBB3, SULT1C2, ADGRF4, CXCL12, SOX10, ATF5, NID2, CYP20A1, ITGB5, LOC100652824, RNASE4, TCP11L2, ATP11A, MEIG1, PRKCA, FAM229B, OPHN1, UBXN11, CNOT2, DYDC2, HPSE2, FBXO21, SHC1,
PCNP, GPX1, PIM2, LRATD1, CFAP161, RGCC, AKNA, CLDN1, NALCN, WNT11, OPRM1, QPCTL, RGS5, ANTXR1, SLC31A1, GNB4, POLK, FOXF1, CD82, WDR26, GOLGA7, RPN2, ASPA, LRRFIP1, CXCL6,
TMEM164, SORCS1, UCMA, GOT1L1, KCNK15, P2RY6, GPR17, HMGN1, EXT2, DENND4C, CIITA, HEXD, CLDN9, WDR11, PGPEP1L, RNF25, PRKCSH, FOLR1, BNIP3L, PCP4, CIB4, GNL3, CMTM2, PPP1R3F, PDGFRA,
TSHZ2, C1QTNF3, PGPEP1, ATG4A, ZIC5, CFAP54, EEF2KMT, PTPRG, DNAJC17, GOLM2, CEP70, MYO10, CFAP58, IL18RAP, PPP1R14C, AGO2, GTF3C2, SNAPC4, NDP, MYO5C, MARVELD1, CHRNA1, CAPG, IK, RYR3,
IQUB, MAN2B2, WDR55, P2RY14, RAB33B, UBE2T, TRPM3, DNAH6, ENDOG, CDHR1, MICALL1, LAMC3, ZSWIM8, FAM227A, EPS8L2, SYT14, EMX2, CNNM2, SP8, DSG2, BMS1, ITGA6, AGPAT4, CTSS, RARRES1,
DDR2, FIGLA, PRXL2A, ZFYVE27, PPIC, CALML5, DGKG, CCDC60, KLKB1, SAMD3, LHX9, ARHGAP45, GABRG1, SMPDL3A, DKK2, AMBP, WRAP53, MRPL57, GPX8, PDE9A, EGFL8, DNAJA4, TPST1, OR51I2, CHPT1,
SRSF9, EGR4, ENKUR, NMUR2, TTC5, COL18A1, RSPH14, FGF3, MPLKIP, ELOF1, TNFRSF21, RNF38, WDFY3, CTDP1, SIRPB1, AADACL4, NTRK2, AXDND1, RAB11FIP4, MRGPRX3, CFAP157, PFN2, TBXT, LFNG, ANKUB1,
SOAT1, PDLIM4, IGFBP2, TPPP, PNISR, GCKR, CFLAR, ARHGAP39, GAB1, QPRT, ZFHX3, CTNNB1, ENTPD2, BABAM2, SSB, TBL1X, INPPL1, TSPAN15, EPCIP, GBX2, TXNIP, CEP55, DAAM2, TCN2, KMT2B,
NAGA, HACL2, SNX31, AFM, PARP12, NOB1, CCER1, ARMC10, LRRK2, ARMC2, LINGO1, EPB41L2, ZIC2, KRT18, KLF13, ZSWIM5, RAB44, GTF2A1, POU5F2, ADAM29, RAB3B, KCNJ13, TEX46, FYB1, CRELD2,
CD93, ANKRD52, OR52I2, HSH2D, SORBS3, GCNT3, CCDC157, SON, PLAC1, TRIB1, MCOLN3, ILDR1, THRSP, C1orf54, CALR, YBX1, IFRD1, ELFN1, SMNDC1, HSPA5, CNOT9, GRAMD2B, WDR38, C11orf97, POLR1F,
MYLK, PTGER2, C12orf60, NHS, MRC1, IVD, UBE2D2, KANSL1, LEO1, MAEL, COLEC10, CCND3, PTCHD1, NUFIP1, DYNC1LI1, IL10RA, MEDAG, EMCN, NFATC3, ABCG8, FAM76B, ATRAID, BPIFB2, TMEM232, GPR50,
PPP1R10, ZDHHC24, EFHC1, ELAVL3, CD63, CLDN5, TEAD1, RNF43, AK9, GRN, KLHL42, NAA35, GRM8, NUDT15, SLC5A9, LHX2, MRPL49, PLEKHG3, CWC22, MAP3K21, TEKT3, TMEM237, ARMC3, KIF4A, RBP1,
ODAD2, TAF4B, ZFP64, C7orf25, CDKL4, C1GALT1C1, ATAD5, PCDHGA2, ACAD8, PROM2, SND1, PPT2, BBOX1, NDNF, HOXA4, SNTB1, C16orf54, PARD6G, ETFA, PARP10, NEDD9, HOMER2, PUS3, GRIP1, MXRA8,
AXL, FADS1, ECT2, SKIDA1, LRRC43, DNAI1, TCF12, CALB2, C1QA, PHF6, GM2A, KCNG3, HENMT1, ZMYND10, OR2AG1, DDO, XRN1, SELENBP1, MFSD2A, TBCE, FAM234A, CAPN6, BDH2, PITPNM3, ELMOD3,
EPAS1, TDRD1, SYNE2, SLC10A7, FAM90A1, LARGE2, GPRIN2, CLK2, PIP5K1B, EOGT, TSPAN2, PPWD1, PIWIL4, ZFP36L2, FXR1, LIX1, SLC39A12, CCDC180, HERPUD1, TMEM209, PSAP, ADAM28, BLOC1S2, WFDC2, CPA6,
TBC1D16, DECR1, SPTSSB, PDIA4, RNH1, MATN2, TMEM204, PRRC2B, ZNF608, FBRSL1, TTR, VKORC1L1, OSCP1, TMT1A, PTPN11, CREB3, RAD23B, ACOT12, LRRC15, AFAP1L1, CEMIP2, ETV4, USP24, CLEC4D, TERF2,
NPM3, GNRH1, NSD3, MPEG1, FMNL3, CASD1, LZIC, DOK1, PCSK2, H2AC15, DYNC2H1, VEZF1, SPATA24, C4orf36, DGAT1, PTPRCAP, FERMT1, SLC35F1, KAT14, ARPC1B, C10orf53, DDX17, NDST1, FRMD8, SMAD6,
XCL1, ECH1, PRSS21, ATP1B2, PATZ1, AGBL3, KHDRBS1, NUP54, RHOD, AQP1, THADA, HOPX, SUB1, HAUS5, GATA1, PEX11A, FAM180A, CACNA1D, CYLD, SOCS3, DDOST, SYNE1, PARP9, CMIP, EPHA1,
NPB, TMEM39B, PPIL6, FBXW4, SLC41A3, ST8SIA6, PRRG4, PACC1, GPR88, RASA4, PLAT, SURF4, SPG21, PISD, ZIC1, STK33, SERPINA11, ALPK1, UNC5B, CACNG8

Low expression (621):
LYSMD2, HOGA1, SFMBT2, ZNF638, RIGI, LKAAEAR1, ZNF606, SPIRE2, YPEL5, TASL, MS4A5, TMPRSS5, BBLN, CCDC186, GATAD2A, NCK1, RIPK1, OBSCN, HORMAD2, NDUFA8, MST1R, SWSAP1, UTS2R, GINS4, ZNF217,
UBR4, COPS9, EVPL, WASHC4, HMOX2, CHRNA7, KIF17, TEX2, RGP1, LYPD6B, STUB1, IGHMBP2, ROBO2, ZFAND1, NAPSA, KCNA3, BFAR, FAM168B, TTI2, ACP3, LNX1, STX1B, HDHD2, OFD1, SKIC3,
CCDC8, COMMD2, SLC27A5, ROMO1, C16orf86, SPMIP3, ICA1, SMCR8, DMGDH, ZBTB18, SPNS3, BORCS6, MAST4, TMEM230, KIF26B, SCGB1A1, TMEM139, CREBL2, SEPTIN9, CDCP1, MRGPRX1, MAD2L1, NUMA1, OR52L1, UCK2,
HAPSTR1, PGBD1, FUT1, RND1, POMT1, STK35, SLC4A10, HSPB2, OR4B1, HTR7, WARS2, GDF7, STK38L, YJU2B, UBASH3B, MMS22L, LAMTOR4, TGFBRAP1, TWF1, GPR21, GRIPAP1, DEF6, SLC39A8, SLC24A2, PRRG2,
CDHR5, DCAF17, IGSF10, MPL, RBKS, ABHD16A, SZT2, COQ5, GPR119, DCPS, SPMIP5, MYPN, TXNL4B, LGALS4, BRICD5, DCUN1D3, SUN2, GALNT11, GUCA2A, HOXC13, ABCB9, SERPINA9, TNNT3, PRELID3A, SHKBP1,
ZNF354C, ZBP1, PGAP4, PSMF1, RNF112, TMOD1, CIAPIN1, OXSM, LIN28A, SHPK, SLITRK5, NDUFAF2, SLC2A3, SPP2, ACAP1, TMEM151B, SAMD4A, SLC7A14, CPN2, PELP1, GPR61, CHODL, PSMD7, TP63, ARSA,
USH2A, AIMP1, VAMP1, SLC25A30, ACTL7A, EPM2A, VAC14, SCMH1, KLHL18, SPEM1, MRPL51, NAA60, GTF2F2, RGS19, BPIFB1, FAM47A, TGM6, RTN2, MBNL3, ALKBH2, ASGR1, HSD17B1, NUTF2, SLC38A9, HAUS7,
USP8, EPHA2, TTC24, PGAP6, SEC31A, CWF19L2, ANAPC11, ANKIB1, TIMM9, CCDC159, MRPL22, DNMBP, DELE1, DHTKD1, TNK2, HPS6, FBXO31, MTF1, LAMB3, OXNAD1, PPIL4, PRMT7, FBXW9, ST6GALNAC1, SAP30L,
UBAC1, MOAP1, TMEM128, LRRN4CL, GPR157, NAA10, HDLBP, ANKS6, KRT4, KCNC4, RECQL, KCTD18, CDH23, FAAP24, UBAP1, PKHD1L1, THBS1, C6orf141, TXNDC15, SVIP, RGS18, TRA2A, PI15, PLK1, STXBP1,
ROR2, TMEM88, MRPL53, FBXL8, GNG3, PRSS22, ZNF275, MARCHF2, TIMM10B, CNTNAP4, DDX20, ST8SIA5, SYT5, ETV3, SHISA5, SMARCE1, GPR68, ACSL6, VEGFB, GLS2, TEPSIN, AUNIP, UBLCP1, RAP1GAP2, TEX12,
APOB, MRGPRX2, BATF2, KLC2, CRLF1, LCN8, GCM1, NPFFR2, POC5, PADI3, MELK, NDUFA2, CAD, SSBP2, SLC36A4, TRMO, NSL1, FBXW5, CCDC33, SPATA21, SAA1, NVL, SYN3, SSTR3, POM121L2,
RRP9, FAM78A, ZFC3H1, OSBP, LRRC49, IL4R, CNOT6, COXFA4L3, SLC30A10, TCFL5, TXNRD3, CIMAP1D, POFUT1, IDI1, ACOT4, MRPL12, UAP1, LLPH, SLC26A6, TOR1B, SOX21, PCP2, ZNF106, TAS2R39, RECQL4,
NUDT9, PPHLN1, ZBTB24, TRNAU1AP, MEF2B, MLXIP, MICU1, NOP53, RNASE10, TCERG1, TBL3, KBTBD3, NLRP10, MGME1, DSG3, HYAL2, GREB1, RMND1, HOXD4, MRPS25, MTERF1, WDR18, CCPG1, ANAPC1, POMK,
REN, LRRC75B, LSM4, SCRG1, TMCO6, AOAH, FABP1, PIN4, ZZEF1, ZNF112, ACBD6, DCBLD2, GUCD1, WDR62, GJA3, NUDT17, KIN, CBLB, DIPK1A, COL19A1, MFSD8, ATXN3, RORC, FNDC4, PHOSPHO1,
PCDHB14, DFFA, GSX2, PXN, CRIPT, ITPRID1, RASGEF1B, ACKR1, HIBCH, SIRT5, SHROOM2, ACOT9, ZFAND4, DDX28, PPP3R2, ASB13, TUT7, REEP1, ZCCHC8, KLHL1, GAB2, CLTA, REEP6, LYST, CDC40,
PRSS45P, CSRNP1, EI24, TYW3, AMELY, MAB21L3, BOLA3, SNX18, NUDT11, HOXD1, RTF2, CCKAR, PCDHB12, HEYL, WNT10B, MRPL20, MGST3, SNAP23, GATB, MALSU1, PSMC2, TAOK3, NOL8, TRIM24, RARA,
XK, MON1A, KASH5, OTOF, CYP1A2, SGCA, ABCC10, SVOPL, HERC2, DOK4, TGM5, RWDD4, SLC16A12, RBM46, MPZ, MAB21L2, DENR, ELOC, FSHB, AKAP3, PHTF1, IARS2, TMEM169, MYL1, TAF12,
NUFIP2, THEM6, H1-3, TMED5, HCN1, ATP2A3, SPOCK1, PLEKHO1, MRPL45, BCL9L, GPS2, ADAD2, NEUROD1, IWS1, SCAMP2, RNF208, NDUFA5, PAX4, ADRA1A, TMIE, DNMT3A, EHBP1, ITGB3BP, ADGRG2, CCDC63,
ME3, TMEM253, FKBP7, STAMBPL1, TXNL4A, RFX7, TFDP2, EFNA3, SCARF2, SH2D3C, NDUFS4, SMARCC1, PTCD3, APOA2, CHCHD7, ZNF526, ASIC1, RNF216, STX8, SFTPD, KLB, DDT, PAGR1, SPZ1, SYT9,
C1QL4, RNF40, PHF24, HOXC5, TFIP11, PTPN23, GNB5, CHST4, RPS6KA1, MFSD2B, SDHD, KCNAB3, MEGF10, NGF, SPTY2D1, SMIM1, H2BC7, CLN8, TRIM25, FNDC10, LARP6, MAGI3, USP49, NUP210L, SOCS5,
WDR76, OGDHL, TFAP2B, YEATS4, MCC, RXFP4, TMEM102, DCLK1, RAB9B, SLC7A2, S1PR2, GPR45, NINJ2, TGM1, CSNK2B, NKRF, TTC39B, RASSF5, OR1S1, CLCN3, LRRC27, USP20, F9, TBC1D10B, DNAJC25,
PDZK1, PABPC4, CNDP2, HSF1, RNF126, ZC4H2, TRIM16, FITM2, BUD23, DAZAP2, AZIN2, KATNB1, CYP3A7, ANKRD46, FDX1, ECM1, HIF1AN, ASTE1, SALL2, HOXA9, NFS1, IRGC, ACAT1, RBM26, FKBP8,
ST3GAL5, NKAIN1, ST8SIA1, METTL6, YBX3, CSRP3, IL2RG, HAL, AUTS2, HOXC10, ABLIM2, TMEM143, TMC3, NKIRAS1, PWWP3B, GLRA4, FTO, IL21, ELOVL4, INSM2, ADCY3, DHCR7, WNT1, UBQLN3, ECSIT,
MRPS21, CCL21, SMIM20, MTMR12, CDC26, DYNC1I1, SAXO5, POP5, LETM1, LPIN3, TBATA, ESPNL, TXNDC9, ULK4, SEC23A, MRPS18B, ST6GALNAC6, PSMD2, CYP8B1, ZNF142, COPS8, ABCA7, YRDC, GABRA6, IPMK,
DECR2, GRB7, DNM3, SLC13A4, ZNF383, C6orf47, GPR152, FDXACB1, SAMD10, DDX1, PRRT3, NIFK, SEPTIN6, HAGH, ARFRP1, UBE2V1, EGLN2, CIAO3, TMPRSS12, MAPK9, SLC35H1

Gene set: triangular septal nucleus
